TRANS-GOLGI NETWORK
Homo sapiens, Enrichr library COMPARTMENTS Curated 2025

Set type: proteins located in a subcellular compartment
Resource: https://compartments.jensenlab.org/Search

Genes (247):
LGR6, GOLPH3, MARCHF9, CABP7, CHST5, MLANA, MS4A6A, ATP9A, WLS, ARFIP1, HLA-DRA, PCSK7, GCNT1, VPS13B, HLA-DQA1, HTR7, HOOK2, CA4, CHID1, AZIN2, VPS52, DOP1B, FZR1, ARFRP1, GOLPH3L,
DENND5A, RAB29, BIRC6, SYS1, POSTN, CLVS1, PLEKHA3, APP, MMP24, COG3, HLA-DRB5, RELCH, PHETA1, NSG2, RHOBTB3, YIPF2, KLHL20, CHAC1, ATP8B4, AP4B1, PRKD1, OCRL, SYT12, ATXN2, OPTN,
CORO7-PAM16, GGA3, COG4, RAB13, TMEM79, RAB11FIP3, DOP1A, SLC24A5, ARFGEF2, ARFGEF1, GCC2, VAMP4, ARL5C, PIK3C2A, SLC30A5, FURIN, TGFBI, YIPF7, HLA-DQB2, YIPF1, HLA-DPA1, CCDC91, RIC1, SLC30A6, INPP5K,
CLTA, BPNT2, STX16, RAB43, PCSK5, NDST1, M6PR, VPS53, AP1M1, MS4A7, RAB6A, TAS2R16, VAMP2, PLD4, CIMAP3, COG7, CERKL, TRAPPC6B, YIPF4, AP1B1, DNAAF6, AFTPH, SMPD4, ATG9B, CLN3,
COG6, AP4M1, FCMR, RAB10, BAIAP3, AP1S2, TRAPPC6A, ATP2C2, LGR5, WDR11, FUT4, VAMP3, PCSK4, TEPSIN, HLA-DQA2, OSBP, YIPF6, CALN1, GGA2, GPR108, COG2, AP1S1, CHST7, NBEA, YIPF5,
SLC9A7, PTGES2, RGPD1, WIPI1, SNX9, BACE2, ARFIP2, ATP8B1, LAMP2, VPS51, NSG1, MS4A6E, SLC9A8, RAB11A, ATP9B, CHST2, CLVS2, CHST3, STX10, PLEKHJ1, RAB38, ATP7B, CCDC186, ATP2C1, ATG9A,
PLPP3, ATP8B2, CLTCL1, RAB31, RAB21, FAM91A1, RABEPK, RAB8A, COG5, MARCHF1, RAB3IP, PICK1, TMEM165, PHETA2, ATP8A1, GSAP, TBC1D23, VAMP7, GGA1, CHST6, GBA1, SCAMP2, SCAMP5, EIPR1, CNST,
AP1M2, SLC2A4, LLGL1, STX8, SCAMP4, MYO18A, GOLGA1, ARL5B, IGF2R, AP4S1, KIF13A, AP1AR, ST3GAL1, BACE1, CLASP2, GNAS, AP1G1, TRAPPC9, BICD1, COG8, CLIP3, GOLGA4, SLC39A9, BOK, ASAP1,
ARAP1, RAB32, GRN, FUT7, VTI1A, RAB30, CHST4, MMP12, ATP8B3, TJAP1, RAB7B, GPER1, SLC11A2, STX6, RNASE1, RBFOX1, CRACR2A, HLA-DRB1, SLC66A2, CLBA1, USP6NL, AP4E1, RGS20, VPS54, CHST1,
SCAMP3, FUT9, SORL1, MARCHF4, CBY1, PI4K2A, GOLT1A, CD74, TMEM230, CLTC, AP1S3, AKR1B10, PLEKHA8, HLA-DRB3, ARL5A, DPY30, COG1, RAB9A, SCAMP1, ATP7A, PI4K2B, TGOLN2
